# Camptodactyly-arthropathy-coxa-vara-pericarditis syndrome ORPHA:2848

Organism: Homo sapiens
Source: Enrichr library Orphanet Augmented 2021
Set type: genes associated with a disease
Resource: http://www.orphadata.org/

Genes (101):
- ABCA6 (ATP binding cassette subfamily A member 6)
- ABCA8 (ATP binding cassette subfamily A member 8)
- ABCA9 (ATP binding cassette subfamily A member 9)
- ABCC9 (ATP binding cassette subfamily C member 9)
- ABI3BP (ABI family member 3 binding protein)
- ACACB (acetyl-CoA carboxylase beta)
- ACSM5 (acyl-CoA synthetase medium chain family member 5)
- ADH1A (alcohol dehydrogenase 1A (class I), alpha polypeptide)
- ADH1B (alcohol dehydrogenase 1B (class I), beta polypeptide)
- ADH4 (alcohol dehydrogenase 4 (class II), pi polypeptide)
- AFM (afamin)
- AGTR1 (angiotensin II receptor type 1)
- AKR1C4 (aldo-keto reductase family 1 member C4)
- AKR1C6P (aldo-keto reductase family 1 member C6, pseudogene)
- AKR1C8 (aldo-keto reductase family 1 member C8)
- ANGPTL1 (angiopoietin like 1)
- ANGPTL3 (angiopoietin like 3)
- AOC4P (amine oxidase copper containing 4, pseudogene)
- APCS (amyloid P component, serum)
- ARG1 (arginase 1)
- ASPN (asporin)
- BHMT2 (betaine--homocysteine S-methyltransferase 2)
- C1R (complement C1r)
- C1S (complement C1s)
- C2 (complement C2)
- C3P1 (complement 3 precursor pseudogene)
- C4BPA (complement component 4 binding protein alpha)
- C6 (complement C6)
- C7 (complement C7)
- C8A (complement C8 alpha chain)
- C8B (complement C8 beta chain)
- C9 (complement C9)
- CCL14 (C-C motif chemokine ligand 14)
- CCN5 (cellular communication network factor 5)
- CCND2P1 (cyclin D2 pseudogene 1)
- CFH (complement factor H)
- CFHR1 (complement factor H related 1)
- CFHR2 (complement factor H related 2)
- CFHR5 (complement factor H related 5)
- CILP (cartilage intermediate layer protein)
- CLEC3B (C-type lectin domain family 3 member B)
- CRP (C-reactive protein)
- CYP21A2 (cytochrome P450 family 21 subfamily A member 2)
- CYP2A6 (cytochrome P450 family 2 subfamily A member 6)
- CYP2A7 (cytochrome P450 family 2 subfamily A member 7)
- CYP3A4 (cytochrome P450 family 3 subfamily A member 4)
- CYP4A11 (cytochrome P450 family 4 subfamily A member 11)
- DCN (decorin)
- DPT (dermatopontin)
- ECM2 (extracellular matrix protein 2)
- F11 (coagulation factor XI)
- F13B (coagulation factor XIII B chain)
- F5 (coagulation factor V)
- F9 (coagulation factor IX)
- FAM180A (family with sequence similarity 180 member A)
- FAM20A (FAM20A golgi associated secretory pathway pseudokinase)
- FCN2 (ficolin 2)
- FMO3 (flavin containing dimethylaniline monoxygenase 3)
- GC (GC vitamin D binding protein)
- GHR (growth hormone receptor)
- GYS2 (glycogen synthase 2)
- HAO1 (hydroxyacid oxidase 1)
- HJV (hemojuvelin BMP co-receptor)
- HP (haptoglobin)
- HPR (haptoglobin-related protein)
- HSD11B1 (hydroxysteroid 11-beta dehydrogenase 1)
- IGF1 (insulin like growth factor 1)
- ITIH1 (inter-alpha-trypsin inhibitor heavy chain 1)
- ITIH2 (inter-alpha-trypsin inhibitor heavy chain 2)
- ITIH3 (inter-alpha-trypsin inhibitor heavy chain 3)
- ITIH4 (inter-alpha-trypsin inhibitor heavy chain 4)
- KNG1 (kininogen 1)
- LBP (lipopolysaccharide binding protein)
- LIPC (lipase C, hepatic type)
- LYVE1 (lymphatic vessel endothelial hyaluronan receptor 1)
- MGP (matrix Gla protein)
- OGN (osteoglycin)
- OLFML1 (olfactomedin like 1)
- OMD (osteomodulin)
- OR10J6P (olfactory receptor family 10 subfamily J member 6 pseudogene)
- ORM1 (orosomucoid 1)
- ORM2 (orosomucoid 2)
- PLG (plasminogen)
- PLGLB1 (plasminogen like B1)
- PLGLB2 (plasminogen like B2)
- PLIN1 (perilipin 1)
- PODN (podocan)
- PON1 (paraoxonase 1)
- PRELP (proline and arginine rich end leucine rich repeat protein)
- PRG4 (proteoglycan 4)
- PZP (PZP alpha-2-macroglobulin like)
- RBP4 (retinol binding protein 4)
- RTP3 (receptor transporter protein 3)
- SCARA5 (scavenger receptor class A member 5)
- SERPINC1 (serpin family C member 1)
- SLC17A2 (solute carrier family 17 member 2)
- SNED1 (sushi, nidogen and EGF like domains 1)
- THRSP (thyroid hormone responsive)
- TIMD4 (T cell immunoglobulin and mucin domain containing 4)
- TMEM220 (transmembrane protein 220)
- UGT2B4 (UDP glucuronosyltransferase family 2 member B4)
